Organism: Homo sapiens
Source: Harmonizome dataset GO Biological Process Annotations 2015
Set type: biological process

Genes (24):
- GOT1 (glutamic-oxaloacetic transaminase 1)
- TAT (tyrosine aminotransferase)
- GLUD1 (glutamate dehydrogenase 1)
- HAL (histidine ammonia-lyase)
- UROC1 (urocanate hydratase 1)
- FTCD (formimidoyltransferase cyclodeaminase)
- ALDH4A1 (aldehyde dehydrogenase 4 family member A1)
- AADAT (aminoadipate aminotransferase)
- SLC1A3 (solute carrier family 1 member 3)
- GAD2 (glutamate decarboxylase 2)
- NAGS (N-acetylglutamate synthase)
- GLUL (glutamate-ammonia ligase)
- GGT1 (gamma-glutamyltransferase 1)
- GOT2 (glutamic-oxaloacetic transaminase 2)
- GLUD2 (glutamate dehydrogenase 2)
- GCLM (glutamate-cysteine ligase modifier subunit)
- GLS (glutaminase)
- GCLC (glutamate-cysteine ligase catalytic subunit)
- PRODH (proline dehydrogenase 1)
- PRODH2 (proline dehydrogenase 2)
- GAD1 (glutamate decarboxylase 1)
- ALDH5A1 (aldehyde dehydrogenase 5 family member A1)
- AMDHD1 (amidohydrolase domain containing 1)
- ALDH18A1 (aldehyde dehydrogenase 18 family member A1)

Set: glutamate metabolic process
The chemical reactions and pathways involving glutamate, the anion of 2-aminopentanedioic acid. (Gene Ontology, GO_0006536)
Link: http://amigo.geneontology.org/amigo/term/GO:0006536
